Organism: Homo sapiens
Source: Harmonizome dataset GeneRIF Biological Term Annotations
Set type: biological term
Association: gene-biological term associations from literature-supported statements describing functions of genes
Measurement: association by literature curation

Genes (56):
APC, ARL6IP5, BCL2, BHLHE41, BIRC5, BTK, CASP10, CASP3, CCND1, CDK2AP1, CDKN1A, CHRM2, CHRM3, CPSF6, CXCL10, EIF2AK2, ERBB2, FOXE1, HBB, IFIH1, IFNB1, IGF1R, IL10, INSR, IRF3,
IRF7, LGALS9, MAVS, MIR148B, MIR152, MIR29B1, MIR29C, NCOA3, NFATC4, PABPC1, PARP1, PARP2, PARP9, PCNA, PIK3CA, PLAT, PRG4, PRKCA, PTH, RARB, RNU1-4, SERPINE1, STAT3, TERF1, TGFBR2,
TLR3, TLR4, TNF, TNFRSF1A, TP53, TRAF6

Gene list: poly
